Term: ICD10:G6
Species: Homo sapiens
Database: DISEASES (Jensen lab), knowledge channel; confidence from 1 to 5

Genes annotated directly (5):
- APCS (amyloid P component, serum): confidence 4, AmyCo
- PHYH (phytanoyl-CoA 2-hydroxylase): confidence 5, MedlinePlus
- PEX7 (peroxisomal biogenesis factor 7): confidence 5, MedlinePlus
- PRNP (prion protein (Kanno blood group)): confidence 4, AmyCo
- TNF (tumor necrosis factor): confidence 5, MedlinePlus
